Tinagl1
Mus musculus, miEAA, NPInter precursor

microRNAs (4):
mmu-mir-145a, mmu-mir-150, mmu-mir-27a, mmu-mir-27b
